Factor: Ctnnb1 (catenin beta 1)
Organism: Rattus norvegicus
Source: ChIP-Atlas target genes
Method: ChIP-seq peaks within 5 kb of the transcription start site, averaged over public experiments; at most 1,000 genes are listed

Genes ranked by mean peak score (53):
Ddr2, Or2n1k, Efhb, Pgk1, Myof, Tph1, Vstm4, Lgr4, Uhrf2, Ctnnb1, LOC499584, Vezf1, Cuedc1, Tbx20, Megf6, Rps29, Ube2e2, Olr551, Angptl3, Ubr4, Speer4cl5, LOC257642, Fam151a, Ckap2, Hacl1,
Btd, C9h2orf69, Ppp2r3a, Acacb, Eif3c, Mrps31, Sde2, Rpl7, Rdh10, Pum2, Agk, Fbln1, Clptm1l, Lhcgr, Prkd1, Lef1, Hhex, Fn1, Ccnd1, Mitf, Has2, Prkd3, Prkd2, Slco2a1, Mmp13,
Jag1, Ifnb1, Cdh3
